GO term: positive regulation of myotube differentiation
Species: Sus scrofa
Database: Gene Ontology annotations
Description: Any process that activates, maintains or increases the frequency, rate or extent of myotube differentiation. Myotube differentiation is the process in which a relatively unspecialized cell acquires specialized features of a myotube cell. Myotubes are multinucleated cells that are formed when proliferating myoblasts exit the cell cycle, differentiate and fuse.
Identifier: GO:0010831
Parent terms: is a regulation of myotube differentiation; is a positive regulation of striated muscle cell differentiation
Regulates: positively regulates myotube differentiation
Child terms with annotated genes: positive regulation of skeletal muscle fiber differentiation (1)
Aspect: biological process
Evidence codes: IBA biological aspect of ancestor; IEA electronic annotation; ISS sequence or structural similarity

Genes annotated directly (3):
- MMP14 (matrix metallopeptidase 14): involved in, IEA; ISS
- MYOG (myogenin): involved in, IEA; ISS
- RBM24 (RNA binding motif protein 24): involved in, IBA

Genes annotated directly: involved in, IEA (4):
- MAML1 (mastermind like transcriptional coactivator 1)
- ATP11A (ATPase phospholipid transporting 11A)
- PIEZO1 (piezo type mechanosensitive ion channel component 1)
- SMYD1 (SET and MYND domain containing 1)

Further genes annotated to more specific terms (1):
- CYP26B1 (cytochrome P450 family 26 subfamily B member 1)
